Regulation of Transmembrane Receptor Protein Serine/Threonine Kinase Signaling Pathway (GO:0090092)
Homo sapiens, Enrichr library GO Biological Process 2026

Set type: genes annotated to a Gene Ontology biological process
Resource: http://www.geneontology.org/

Genes (35):
- SKP1 (S-phase kinase associated protein 1)
- SOX11 (SRY-box transcription factor 11)
- LATS2 (large tumor suppressor kinase 2)
- PRMT1 (protein arginine methyltransferase 1)
- SMAD2 (SMAD family member 2)
- FSTL5 (follistatin like 5)
- SFRP4 (secreted frizzled related protein 4)
- FSTL1 (follistatin like 1)
- FSTL3 (follistatin like 3)
- LATS1 (large tumor suppressor kinase 1)
- TGFBR3 (transforming growth factor beta receptor 3)
- GLG1 (golgi glycoprotein 1)
- NREP (neuronal regeneration related protein)
- CEP128 (centrosomal protein 128)
- FBXL15 (F-box and leucine rich repeat protein 15)
- RBX1 (ring-box 1)
- LTBP4 (latent transforming growth factor beta binding protein 4)
- PCSK6 (proprotein convertase subtilisin/kexin type 6)
- BCL9 (BCL9 transcription coactivator)
- TFAP2B (transcription factor AP-2 beta)
- TRIM33 (tripartite motif containing 33)
- FST (follistatin)
- SMURF2 (SMAD specific E3 ubiquitin protein ligase 2)
- ZNF703 (zinc finger protein 703)
- DKK3 (dickkopf Wnt signaling pathway inhibitor 3)
- TGFBR3L (transforming growth factor beta receptor 3 like)
- IL17F (interleukin 17F)
- ITGA3 (integrin subunit alpha 3)
- ENG (endoglin)
- FOLR1 (folate receptor alpha)
- XIAP (X-linked inhibitor of apoptosis)
- FSTL4 (follistatin like 4)
- TWSG1 (twisted gastrulation BMP signaling modulator 1)
- CUL1 (cullin 1)
- PALS1 (protein associated with LIN7 1, MAGUK p55 family member)
